Autosomal dominant dopa-responsive dystonia
Homo sapiens, Orphanet rare diseases and associated genes

A rare neurometabolic disorder characterized by childhood-onset dystonia that shows a dramatic and sustained response to low doses of levodopa (L-dopa) and that may be associated with parkinsonism at an older age.

Identifier: ORPHA:98808
Parent terms: is a Dopa-responsive dystonia; is a Rare syndromic intellectual disability without multiple congenital anomalies/dysmorphic syndrome

Associated genes (3):
- GCH1 (GTP cyclohydrolase 1): disease-causing germline mutation(s)
- NR4A2 (nuclear receptor subfamily 4 group A member 2): disease-causing germline mutation(s) (loss of function), PMID:31922365
- IMPDH2 (inosine monophosphate dehydrogenase 2): disease-causing germline mutation(s) (loss of function), PMID:34305140
